ATPase binding
Homo sapiens, Harmonizome dataset GO Molecular Function Annotations 2025

Interacting selectively and non-covalently with an ATPase, any enzyme that catalyzes the hydrolysis of ATP. (Gene Ontology, GO_0051117)

Link: http://amigo.geneontology.org/amigo/term/GO:0051117
Set type: molecular function
Association: gene-molecular function associations from curated gene annotations
Measurement: association by literature curation

Genes (75):
- ABCA1 (ATP binding cassette subfamily A member 1)
- ALDOB (aldolase, fructose-bisphosphate B)
- ANK1 (ankyrin 1)
- ANK2 (ankyrin 2)
- AREG (amphiregulin)
- ATP1B1 (ATPase Na+/K+ transporting subunit beta 1)
- ATP1B2 (ATPase Na+/K+ transporting subunit beta 2)
- ATP1B3 (ATPase Na+/K+ transporting subunit beta 3)
- ATP5IF1 (ATP synthase inhibitory factor subunit 1)
- ATP6V0A1 (ATPase H+ transporting V0 subunit a1)
- ATP6V0A2 (ATPase H+ transporting V0 subunit a2)
- ATP6V0A4 (ATPase H+ transporting V0 subunit a4)
- ATP6V1E1 (ATPase H+ transporting V1 subunit E1)
- ATP6V1G1 (ATPase H+ transporting V1 subunit G1)
- ATP6V1G3 (ATPase H+ transporting V1 subunit G3)
- ATXN3 (ataxin 3)
- BBC3 (BCL2 binding component 3)
- BRSK2 (BR serine/threonine kinase 2)
- CAV1 (caveolin 1)
- CHMP4B (charged multivesicular body protein 4B)
- CLPP (caseinolytic mitochondrial matrix peptidase proteolytic subunit)
- DERL1 (derlin 1)
- DNAJB1 (DnaJ heat shock protein family (Hsp40) member B1)
- DNAJC10 (DnaJ heat shock protein family (Hsp40) member C10)
- EGFR (epidermal growth factor receptor)
- ESR1 (estrogen receptor 1)
- EZR (ezrin)
- FBL (fibrillarin rRNA 2'-O-methyltransferase)
- GABARAPL2 (GABA type A receptor associated protein like 2)
- HRC (histidine rich calcium binding protein)
- LCK (LCK proto-oncogene, Src family tyrosine kinase)
- METTL21A (methyltransferase 21A, HSPA lysine)
- NCSTN (nicastrin)
- NKD2 (NKD inhibitor of Wnt signaling pathway 2)
- NOP58 (NOP58 ribonucleoprotein)
- NR1H2 (nuclear receptor subfamily 1 group H member 2)
- NUFIP1 (nuclear FMR1 interacting protein 1)
- PDE4D (phosphodiesterase 4D)
- PEX19 (peroxisomal biogenesis factor 19)
- PEX26 (peroxisomal biogenesis factor 26)
- PGR (progesterone receptor)
- PIH1D1 (PIH1 domain containing 1)
- PLN (phospholamban)
- PPP3CA (protein phosphatase 3 catalytic subunit alpha)
- PRKD2 (protein kinase D2)
- PSEN1 (presenilin 1)
- PTPN3 (protein tyrosine phosphatase non-receptor type 3)
- RALA (RAS like proto-oncogene A)
- RALB (RAS like proto-oncogene B)
- RDX (radixin)
- S100A1 (S100 calcium binding protein A1)
- SELENOS (selenoprotein S)
- SLC26A9 (solute carrier family 26 member 9)
- SLC2A13 (solute carrier family 2 member 13)
- SLN (sarcolipin)
- SNTA1 (syntrophin alpha 1)
- SNU13 (small nuclear ribonucleoprotein 13)
- SNX10 (sorting nexin 10)
- SRC (SRC proto-oncogene, non-receptor tyrosine kinase)
- SVIP (small VCP interacting protein)
- SYVN1 (synoviolin 1)
- TAF9 (TATA-box binding protein associated factor 9)
- TCIRG1 (T cell immune regulator 1, ATPase H+ transporting V0 subunit a3)
- TMEM106B (transmembrane protein 106B)
- TMTC4 (transmembrane O-mannosyltransferase targeting cadherins 4)
- TOR1AIP1 (torsin 1A interacting protein 1)
- TOR1AIP2 (torsin 1A interacting protein 2)
- TRPC1 (transient receptor potential cation channel subfamily C member 1)
- TUNAR (transmembrane neural differentiation associated intracellular calcium regulator)
- UBXN1 (UBX domain protein 1)
- UBXN6 (UBX domain protein 6)
- USP25 (ubiquitin specific peptidase 25)
- VCPKMT (valosin containing protein lysine methyltransferase)
- WFS1 (wolframin ER transmembrane glycoprotein)
- ZNHIT6 (zinc finger HIT-type containing 6)
